Organism: Xenopus tropicalis
Source: Gene Ontology annotations
Aspect: molecular function
Evidence codes: IBA biological aspect of ancestor

Genes annotated directly (1):
- pomgnt1 (protein O-linked mannose N-acetylglucosaminyltransferase 1 (beta 1,2-)): enables, IBA

GO term: beta-1,3-galactosyl-O-glycosyl-glycoprotein beta-1,3-N-acetylglucosaminyltransferase activity
Catalysis of the reaction: beta-D-galactosyl-1,3-(N-acetyl-D-glucosaminyl-1,6)-N-acetyl-D-galactosaminyl-R + UDP-N-acetyl-D-glucosamine = N-acetyl-beta-D-glucosaminyl-1,3-beta-D-galactosyl-1,3-(N-acetyl-beta-D-glucosaminyl-1,6)-N-acetyl-D-galactosaminyl-R + UDP.
Identifier: GO:0047223
Parent terms: is a acetylglucosaminyltransferase activity; is a catalytic activity, acting on a glycoprotein
